GO term: otolith mineralization completed early in development
Species: Mus musculus
Database: Gene Ontology annotations
Description: The formation of otoliths during embryogenesis with completion in early postembryonic development. Formation occurs by precipitation of specific crystal forms of calcium carbonate around an organic core of extracellular matrix proteins. Otoconia (otoliths) are small (~10 micron) dense extracellular particles present in the otolith end organs of the vertebrate inner ear.
Identifier: GO:0031173
Synonyms: otoconia mineralization; otoconium mineralization
Parent terms: is a otolith mineralization
Aspect: biological process
Evidence codes: IMP mutant phenotype

Genes annotated directly (1):
- Atg4b (autophagy related 4B, cysteine peptidase): involved in, IMP PMID:20577052
